Gm15564
Mus musculus, miEAA, NPInter mature

microRNAs (4):
mmu-miR-3064-5p, mmu-miR-3085-3p, mmu-miR-346-5p, mmu-miR-490-3p
